GO term: PH domain binding
Species: Mus musculus
Database: Gene Ontology annotations
Description: Binding to a PH domain (pleckstrin homology) of a protein, a domain of about 100 residues that occurs in a wide range of proteins involved in intracellular signaling or as constituents of the cytoskeleton.
Identifier: GO:0042731
Parent terms: is a protein domain specific binding
Aspect: molecular function
Evidence codes: IDA direct assay; IEA electronic annotation; IPI physical interaction; ISO sequence orthology

Genes annotated directly (9):
- Epb41l2 (erythrocyte membrane protein band 4.1 like 2): enables, IDA (has input Sptbn5) PMID:18796539
- Epha4 (Eph receptor A4): enables, IEA; ISO
- Inpp5a (inositol polyphosphate-5-phosphatase A): enables, IEA; ISO
- Lonp1 (lon peptidase 1, mitochondrial): enables, IPI with Irs2 PMID:9813005
- Lsm4 (LSM4 homolog, U6 small nuclear RNA and mRNA degradation associated): enables, ISO
- Nucleolin (nucleolin multifunctional protein): enables, IPI with Irs1 PMID:9813005; IPI with Irs2 PMID:9813005
- Samd11 (sterile alpha motif domain containing 11): enables, IDA PMID:16539743
- Sesn2 (sestrin 2): enables, IPI with PR:000050596 (occurs in liver; has input PR:000050596) PMID:31915252; IEA
- Zfp592 (zinc finger protein 592): enables, IPI with Irs2 PMID:9813005
